# GOBP_LYMPHANGIOGENESIS

Organism: Homo sapiens
Source: MSigDB 2026.2.Hs, GO biological process

lymphangiogenesis

Members (14):
- FOXC2 (forkhead box C2)
- PROX1 (prospero homeobox 1)
- ACVR2B (activin A receptor type 2B)
- ACVRL1 (activin A receptor like type 1)
- BMPR2 (bone morphogenetic protein receptor type 2)
- MIR9-1 (microRNA 9-1)
- FLT4 (fms related receptor tyrosine kinase 4)
- PTPN14 (protein tyrosine phosphatase non-receptor type 14)
- PDPN (podoplanin)
- SOX18 (SRY-box transcription factor 18)
- TIE1 (tyrosine kinase with immunoglobulin like and EGF like domains 1)
- VASH1 (vasohibin 1)
- CCBE1 (collagen and calcium binding EGF domains 1)
- FOXC1 (forkhead box C1)

Exact source: GO:0001946
